microRNA set: Myo18a
Species: Mus musculus
Database: miEAA, miRTarBase mature

microRNAs (2):
mmu-miR-324-3p mmu-miR-9-5p
